Organism: Homo sapiens
Source: miEAA, NPInter mature

microRNAs (63):
hsa-miR-1260a, hsa-miR-1260b, hsa-miR-1276, hsa-miR-129-2-3p, hsa-miR-129-5p, hsa-miR-1290, hsa-miR-1293, hsa-miR-130a-3p, hsa-miR-181a-3p, hsa-miR-181b-5p, hsa-miR-181c-3p, hsa-miR-181d-5p, hsa-miR-185-3p, hsa-miR-186-3p, hsa-miR-188-3p, hsa-miR-1915-3p, hsa-miR-203a-3p, hsa-miR-2053, hsa-miR-214-3p, hsa-miR-23a-3p, hsa-miR-23b-3p, hsa-miR-297, hsa-miR-29a-3p, hsa-miR-300, hsa-miR-3133,
hsa-miR-3148, hsa-miR-3163, hsa-miR-3167, hsa-miR-3184-5p, hsa-miR-338-3p, hsa-miR-369-3p, hsa-miR-374a-3p, hsa-miR-374b-3p, hsa-miR-381-3p, hsa-miR-384, hsa-miR-423-3p, hsa-miR-4253, hsa-miR-4262, hsa-miR-4282, hsa-miR-4304, hsa-miR-4311, hsa-miR-4325, hsa-miR-491-3p, hsa-miR-494-3p, hsa-miR-496, hsa-miR-501-3p, hsa-miR-502-3p, hsa-miR-521, hsa-miR-532-3p, hsa-miR-543,
hsa-miR-548a-3p, hsa-miR-548c-3p, hsa-miR-548e-3p, hsa-miR-548f-3p, hsa-miR-548g-3p, hsa-miR-554, hsa-miR-567, hsa-miR-570-3p, hsa-miR-583, hsa-miR-605-5p, hsa-miR-655-3p, hsa-miR-761, hsa-miR-935

microRNA set: MED10
